urethral stricture
Rattus norvegicus, Rat Genome Database disease ontology annotations

Narrowing of any part of the URETHRA. It is characterized by decreased urinary stream and often other obstructive voiding symptoms.

Identifier: DOID:1829
Synonyms: Anterior Urethral Stricture; anterior urethral strictures; Posterior Urethral Stricture; posterior urethral strictures; Urethral Stenoses; urethral stenosis
Parent terms: is a urethral obstruction
Evidence codes: ISO sequence orthology

Genes annotated directly (4):
- Flna (filamin A): ISO from ClinVar PMID:25741868
- Ep300 (EP300 lysine acetyltransferase): ISO from ClinVar PMID:25741868
- Sin3a (SIN3 transcription regulator family member A): ISO from ClinVar
- Trrap (transformation/transcription domain-associated protein): ISO from ClinVar
